Organism: Mus musculus (genes given as human orthologs)
Source: Harmonizome dataset Allen Brain Atlas Adult Mouse Brain Tissue Gene Expression Profiles
Set type: tissue
Association: gene-tissue associations by differential expression of gene across tissues
Measurement: gene expression by in situ hybridization

High expression (1153):
DDA1, CNFN, C16orf54, TNS4, PFKFB1, PLA2G12A, PAX8, SYNE4, GPANK1, LRP12, ANKRD13C, GIMAP1-GIMAP5, TLCD3B, SPATC1L, CHRNE, RRH, PPAN, FBXO36, PLCD4, VARS2, KRT81, OSER1, PIK3R6, SART1, YOD1,
PTGFR, GALNT6, TCEANC2, THG1L, ING5, POLD3, FNDC7, CMC1, PLA2G2D, E2F4, NMU, PPP2R5E, TNNI2, AFM, NAT10, PODN, ZNF438, ATP9A, IVD, PTRH1, TICAM2, GP2, TRIM29, GEMIN7, DLX3,
HOXB6, RARRES1, CAPG, SERTAD3, EBF1, ZNF384, MICU3, ELAC2, GRIK4, TAF13, EP400, OSGEPL1, TGFBRAP1, RAB38, F2RL2, TRMT2B, CCDC87, GABPB1, CBX1, POLM, MC4R, ASB6, GLYAT, STPG3, CTR9,
CHIC2, SHLD2, NUBP1, CDKN2AIP, TAS1R3, COXFA4L3, PCDHB2, MUM1, FBXO24, ENTPD7, NFAM1, SPATA20, GLP2R, TMED6, TBCB, RALGPS1, PMS2, HSP90AB1, IKZF4, TEN1, FASTKD1, CEP57L1, ZNF24, RUVBL2, CR1L,
SEPHS2, AMOTL2, CLDN17, VEGFA, ARSI, KIAA0930, MIDEAS, TBC1D12, ADAMTS20, UBTD1, KIAA2013, POC5, SEMA5B, RALBP1, DUSP28, PCDHB11, SHROOM2, EVI2A, MORC4, C14orf39, GEN1, BAZ1B, DKC1, GFER, CENPL,
KCNA1, DCAF10, SLC44A1, RSPO4, CYP4F8, H2AJ, IQGAP3, PTPN7, NDUFA12, PROX2, CHP2, SERPINB1, RILP, UBXN7, ZNF354C, ATG16L2, CCDC121, KANSL1L, KMT2B, EID2B, TIMM21, SLC60A2, DHCR7, HABP4, VAX2,
TXLNG, ZNF292, SCFD2, IL18RAP, MAPK13, SUPT16H, C19orf81, ERCC4, ERICH6B, ZNF585A, TBX20, POU3F2, LITAF, ATP6V1G1, SNRPD1, CBX3, LPAR6, ASIC1, ABRAXAS1, LYZL6, FLVCR2, ASPRV1, PAIP2, ZNF280C, CA13,
CFAP300, MISP, SMIM3, SLC71A2, FNBP4, ZNF729, ZBTB37, PAQR3, GABRA2, GLUD1, TMEM171, CNOT6, RBM19, EBF3, HORMAD2, STK35, ZDHHC1, H2BC18, KCNQ1, ZNG1A, UBAC1, PTCRA, ERBB3, TRIM2, FOXR2,
MRPL45, HHIPL1, SEPTIN10, HTR5A, EFCC1, LMO4, SAMD4A, SLC45A4, TROAP, GOLT1B, NEK4, ARPC5L, CBFA2T2, IQCB1, ASCC3, BCL2L15, CCDC120, ARID5B, SZRD1, SCUBE3, HPD, TSEN2, TNFSF13B, MLXIP, USP31,
APOA4, HOXB1, PI4K2A, LYG1, SLC22A8, IWS1, ITGBL1, ZNF592, ACTR10, FYTTD1, PRPF6, DDIT4, KIF6, TOR1AIP1, PICK1, C16orf95, SLC22A6, ASXL2, TIMM17A, TIMM9, IBSP, GUCA2A, PDCD10, KIAA0825, TOMM40,
ABCA5, FAF1, IFT88, SEMA6B, MRPL37, MRTO4, DCLRE1A, DBX2, TCAF2, CARD19, GUCD1, SETD1A, HIGD1B, NAT9, HOXA5, EMID1, RPS20, TAF1B, BICRA, INTS2, ADCY4, TAF2, SCN4A, HSD17B1, RABEP2,
MEIS3, KIRREL1, GADD45B, TKFC, BICD2, SEPTIN14, SNPH, CLUH, NARS1, RASSF7, BAZ2A, TRIM37, CHGA, PTHLH, UBASH3A, CRAMP1, PYCR3, EPHA10, NECTIN4, HSPB6, SSRP1, LYSMD2, NPPC, E2F1, ADAP2,
LOC100652824, AAMDC, PDLIM2, ZNF597, PPHLN1, GK2, TLCD3A, GLOD5, SPZ1, SUN5, HOXB5, RANBP17, MAP3K14, PLK4, MOS, CYB561A3, IQSEC3, FBN2, FHIP1B, IKZF1, KCNIP1, POLG2, ADAMTS5, TAS2R41, BAZ1A,
CCDC59, ARK2N, GATA2, ANKRD16, NR1D2, RSAD1, IKZF3, NEURL3, TRAM1L1, GM2A, ACER2, THUMPD2, FAP, HSDL1, STRA8, STAT5A, CDX2, GPR21, TRPM2, IFNAR1, PLK1, SMIM24, AASS, CITED1, BRMS1,
RPS19BP1, C5AR2, FAM171A2, LARP4B, MPZ, OR6B1, CIAO1, STAC2, RUNDC1, SNED1, ELMOD3, SRM, ARRDC3, SLC40A1, EIF2B3, PRIM1, BFSP1, USP36, ALKBH6, CD274, CITED2, UCK2, RAB10, SFMBT2, PPWD1,
CHD6, RTP1, SLC12A5, CD38, TC2N, EIF3A, FBXO31, CPPED1, TOPORS, KARS1, ADAM9, CREB3L2, SALL3, TSHZ1, ACOXL, HOXA4, ST8SIA1, PRELID3A, SVOPL, VWA5B2, CLGN, LOC102723545, NAP1L2, MBNL1, PGAP1,
FAM168B, LRIG2, ZBTB22, REEP4, SLC36A4, ABCG1, KCNV1, SULT1B1, DCAF12L2, ETV6, TNRC18, PPEF1, LDLRAP1, EIF1AY, DIP2B, GAS2, DOCK8, INTS1, MAPK6, HMGB4, NR1H2, ADGRG3, HMGCLL1, BCL7B, SLC16A11,
UGP2, KRT79, TMEM242, MBP, ITGB1BP2, AIPL1, BACC1, SLC34A1, GFOD2, DVL2, NKIRAS2, CRACR2B, USP42, PTGIR, ZCCHC7, MCM5, SPG7, CD177, HTR2B, MAT1A, FUT7, KBTBD11, GHITM, WDR41, C1orf216,
PPP2R1A, RASAL3, DOK1, WASF2, FBXO16, ADAM7, BTBD16, PCDHB15, SYNJ1, GJB5, CPEB2, TBC1D10B, RNASEH2A, DEF6, CYP26B1, RGS10, RGL2, RGCC, ISX, TEX9, GNPDA1, KRT76, GBX1, SMNDC1, CAMKMT,
TTLL1, FN3K, PGLYRP1, ECI2, H2AZ1, MECR, ARL9, IRX3, HAPSTR1, COPS7B, GNA13, CLPTM1, ACBD6, HOXA7, ACSF3, TIFAB, NSD1, HIKESHI, NAIF1, PCYOX1L, DPYD, BHMT2, GDI2, PNLIP, ZFAT,
DNAJB8, CFAP263, ABHD5, WNT5B, FOXD1, BDKRB2, MRPL13, GAB3, SVIP, MS4A7, ZCCHC24, CAMSAP3, GPR84, XKR9, CLCA2, DENND5B, PRKCQ, SLC9A1, ENDOV, PTPRE, IFITM5, EXO5, DNMBP, ERBB2, LEPROTL1,
XPO4, ZNF212, SLC12A9, DHX38, ZMAT1, RNASE11, TMIE, PSCA, BRWD3, LKAAEAR1, ZKSCAN1, URI1, MAP1A, KLC4, CARNS1, HCFC1R1, GUCA1B, HOXA3, CPSF3, ATP12A, THAP7, CRLF2, KCNMB2, TMC8, IL33,
WDTC1, CA14, GABRA3, ENTPD3, BARX1, ACSS2, KANSL3, EXOC3L2, SDHAF2, LZTS2, IL38, FGFRL1, CAMTA1, SLC25A30, XPOT, TSLIG3C, BCAS2, NFS1, GNAZ, TBC1D2, MOCOS, AGTR1, DMRT3, VWA5A, MRRF,
PRKAR1A, PLCH2, MED22, IMPDH1, ZNF367, HERC4, MYH4, ALG1, PFKFB3, MMP8, IL12RB2, SPTA1, SAMD10, FBXL17, NUDT9, CYP2R1, APEX1, CST9L, MYRFL, BTRC, ANKRD11, NFE2, EZH2, PCMTD1, DNASE1,
XPA, VIPAS39, OIT3, FOXI2, SMCR8, SH2D4A, PSMD6, COL20A1, CASP3, CIB4, USP25, BRCC3, NR1D1, OSBPL7, FYRD1, TRAF2, UQCC6, GJA8, ARL13B, FAAP100, EBNA1BP2, HOXC6, TFAP2A, TSC1, B3GALT5,
C6orf136, MATCAP2, INTS6L, CPVL, FBXO28, HOXA2, MAIP1, TNFSF12, GPR137C, BEST2, UGT8, MMP25, HSPB7, LRIG3, HARS2, BAHCC1, ULK1, SHH, IL17RD, ZNF559-ZNF177, SYNGR4, JMY, ATP1A4, SPICE1, YTHDF1,
LOC100505478, DELE1, SPMAP2L, PFN2, ATP6V0D2, KCNK5, RPL7A, AHCYL1, NXF1, GFUS, CDCA5, LRP3, GOLPH3L, FLI1, SGIP1, UGT2A3, PLD5, CHRNG, ROR2, RASA3, KPNA1, TIRAP, URGCP, RPL6, PIPOX,
LAMTOR4, HGS, EML4, MEDAG, SPMIP10, P2RX3, ZNF511, ST8SIA6, PCDH9, CYP2C18, CAVIN4, FGF12, NUDT2, SRGAP2, POLR3G, KIFC1, PAM16, SPMIP8, FBXL20, LSM1, RTN3, TBC1D5, PGBD1, RAB3A, RSPH4A,
SPATA22, N4BP2, KAT2B, GIGYF1, VPS37A, GDAP1L1, ADGRL2, PPP2CB, PHGDH, LIX1, SKA2, NXPH4, KCNH5, ATP13A2, MRNIP, HERPUD1, LINGO4, DPP9, DHH, CDK5R2, ANAPC1, KCTD5, GP9, ARX, SRPRA,
TANGO2, C9orf85, NLRP10, ALDH7A1, CD40LG, CD22, TRNAU1AP, ZC3H6, CTNNAL1, TSC22D4, GRIP2, CCR5, C5orf47, RHBDD3, GALNT5, ARHGAP17, C18ORF21, GMNN, TFPT, DRC5, OTOR, TAF1D, FFAR4, CDH3, TIMM8B,
ZUP1, DPYS, MTUS2, ST6GALNAC1, CBX8, P3H4, FRRS1, TRAPPC11, ZBTB26, HOXB3, PRDX1, NCOA1, RBM46, LRRIQ3, FBXO7, FOXP3, ANKRD34A, GABRB1, CFD, CASC3, ZNF639, ANKRD60, GBP2, ARHGEF1, PNLIPRP1,
HILPDA, ISY1-RAB43, COQ10B, BCCIP, TULP4, WWC2, MAGEA11, RIMS2, RYR1, ESRP2, NDUFB3, FBLN2, MLXIPL, NTF4, KCTD15, TFEC, ZSWIM8, CHD1, SPOUT1, SP6, JPT2, TRAPPC2L, FBXO46, STOML2, WNK1,
ZNF444, LPAR4, TLR7, DRAM2, ZNF383, RRP9, TMEM67, PHF24, PLIN4, RALGAPA1, ADSS1, ENGASE, SPIRE2, CHMP4C, LOXL2, APBB1, PAQR9, INPP5B, TCAP, SSTR3, MAFF, REN, GADD45GIP1, EAF1, CYBC1,
COA8, C12orf71, IQCF5, HMGXB4, HNRNPM, OR8H1, MED23, CHCT1, RPS4Y1, PLA2G5, NUP107, NUMB, HOXD3, RETREG3, TRMT112, CAPN5, OAZ3, ABTB1, HIGD1A, FLNC, SDR9C7, SLC25A33, UTRN, DTNBP1, CNTD1,
PHOX2B, PHAX, PLEKHD1, SEC24C, ACAP3, LCOR, KHDC4, FNDC11, TOP1MT, MCEMP1, CNTN6, MYBBP1A, SQSTM1, CBLIF, DDX19B, PAN2, ZNF569, KCNQ4, OLR1, GGACT, UNK, GALNT11, BOLA3, LRRK1, NPVF,
R3HDML, DUOXA1, ZNF646, HEPH, MAP7D1, ZNHIT6, MTMR3, NUP160, GSC, METAP2, KRTAP13-2, VPREB3, HOXB4, STK4, ADRM1, DIDO1, PTTG1, NR2C2AP, SACK1B, ACSL6, CNTNAP2, HEPACAM, PSTK, BCL7C, REM2,
AKAP7, CENPK, MGAT5B, SLC19A1, PIGA, IL17A, STN1, CNOT11, RSPH6A, LCAT, NSMCE2, SACK1A, ANKRD33, ZNF8, P2RY1, TMC7, OR52J3, TRIM25, TPRA1, HTRA3, ZNF638, CLVS1, THNSL1, GP6, GAS1,
ZCCHC4, HNRNPH2, FLYWCH1, RAD21, KANK2, HNF1B, GNAT1, MCRS1, SLC25A38, RBM48, NSUN6, SNAP25, GPR68, MED28, KIF5A, SLC25A16, INA, STK11, CLDND1, NDRG4, CHD4, IL17F, PGF, HS6ST3, DNAJB12,
RFXANK, TOR1B, CNTRL, PKIG, PKLR, PSIP1, PSTPIP2, KRT5, PBLD, UBE2J1, EIF2AK3, PRDM14, TRIP4, PSMD4, FBXO5, EPHA2, ULK4, SLC26A6, CTSK, EFCAB6, DRAXIN, KDM3B, NFKBIE, PCSK6, HOXC4,
SSTR5, KL, KRT26, SLC25A10, CDIN1, HDAC2, GCM1, PTGES, SKP1, TPGS1, GATA6, STAT1, DDX4, GALE, ACVRL1, SYDE1, ITPRIP, TRIP13, NGDN, GPAT2, FLVCR1, EP300, DLX1, CFAP77, SNRNP35,
SLCO4A1, RGS19, UTP6, HOXC9, NFE2L2, IFTAP, KCNG1, PNPLA6, PKNOX1, P2RY6, C1orf162, IL36B, VIL1, RAD54B, ANGPT1, MAPRE3, RBMX, TSPYL4, PCDHA12, RRP1B, EEF2KMT, OARD1, C1orf116, LRPPRC, AGPS,
PFDN2, SOWAHD, ZKSCAN2, ZNF595, ALMS1, GJA3, IMPG2, ESPNL, FAM219B, EHMT2, RWDD1, HAT1, LANCL1, KLC3, BCAT1, PDE11A, SEMA3F, MICAL3, OLFML2B, GGN, DENND2C, WFDC9, CCSER1, TIFA, PINX1,
GOLPH3, FGFR3, CCDC14, KIF3B, GBF1, DDIAS, CCDC71L, PIP5KL1, RIN2, RAB9B, IGSF1, SYTL2, CD36, NAA10, ELOVL3, NUP210L, LRRC75B, PCDHB12, GNPTAB, PGPEP1, SUGT1, POLR1E, COX11, ZNF691, AOAH,
TNNI1, RBCK1, RMP64, NFAT5, DNAH7, RNASE6, SLC38A2, IQCH, MKRN2OS, FUNDC1, DRC3, CIMIP2B, GPX5, G6PC2, RUNX3, KCNAB3, BCLAF1, CTSE, LSM6, CNNM3, DERL3, HNRNPA2B1, PLEKHG4, GDF7, PKMYT1,
DHRS4, MPP1, ANKIB1, PDE1C, SLC7A13, IL17D, LCN12, SHARPIN, CRYBG1, TMEM218, GPR119, OTUD4, ARID4B, OLFML1, MGAT3, TTC33, ZNF613, TARDBP, SNORC, ARHGAP10, TAP1, GATA5, GPATCH2L, ZZZ3, LOC101928991,
ADTRP, PAX1, ATP23, ANKRD26, TSLIG3A, GMFB, MED21, TMEM217, HSF5, NSUN5, PIGZ, PPP1R16A, GFI1, CYGB, CCNT2, PGAP6, EFNA3, FBLN7, FADD, HBP1, DMRTC2, ETV3, COX4I2, SIRT2, RUNDC3B,
RHOF, HOXD9, HSD17B7

Low expression (450):
EIF5A, ERGIC1, ANGPTL1, LRRC8D, ARMCX2, SPCS1, TMA7, MCFD2, STX5, P4HA1, LYRM4, RSPH3, PCGF1, CYB5R4, ATP6V1F, TBXT, KBTBD2, MARCHF10, FCF1, TSNAX, CHURC1, SH2D3C, SYNGR1, TMCO6, SNX6,
TBC1D10C, FIBIN, ABL2, ZC2HC1B, UPF1, SUPT5H, UBE2A, COL6A2, PPP1R9A, DCTN4, MERTK, PHYKPL, ANTXR1, RPAP3, DCT, GPAT3, PRR12, PLCZ1, MTBP, NRARP, FEM1B, TMTC3, SIL1, PKM, VPS26A,
VAMP4, AGO1, LRRC41, AREL1, TNR, XTBD1, RAD54L, UBALD2, DNAL4, TUBGCP3, DCAF12, USE1, ZNF25, RAB11FIP3, OR4K1, TLE3, CAMSAP2, RIT1, MISO1, CBY1, SLC9A5, SDK2, EEF1B2, DCTN3, RNF14,
GLT6D1, HDGFL2, RNASEK, MMS19, KIF23, ANKS3, FAM110A, BARX2, ACER3, HERC1, DLX5, RBM34, KBTBD7, AHR, RANBP1, MAU2, DSG4, STON2, FGD5, SLC30A1, TRPT1, RAC3, RAB1A, PRMT6, BTAF1,
ME2, SLC25A32, PTGS2, RCOR2, TSPOAP1, PUSL1, RAB11FIP4, HEPHL1, ARHGAP20, PDCD6, TMED3, FYB2, NDEL1, RAB33B, ARL6IP5, NACC1, ATG13, NDUFS4, MN1, CCDC117, CAMKK2, TGFBR3, KCNMB4, KLHL20, PHYH,
MFSD11, TMEM38A, TM9SF3, MCM4, EIF2S1, ATP13A1, TFAP2C, NR2C1, REC114, AGO3, ZNF236, SETDB2, DVL1, NCOA3, DCAF13, CCDC97, ME3, SLC25A27, ADGRG6, WDR48, SOAT1, XYLT2, GIGYF2, SUPT6H, CBX7,
SMPD1, NIN, VAMP3, IVNS1ABP, NEK7, AP1G1, ZNF286A, CYC1, LRRC73, MDM4, MAP9, SAMD5, ARFGAP2, CDIPT, MTFP1, BBS2, DOHH, LIPG, TTK, PPP1R1B, GPR179, TUBGCP6, MTTP, POLB, FRY,
RPL31, TCTA, UTS2R, FLRT1, HNF4G, SELENOW, DYM, SNX10, ARL2BP, CGAS, MTFR1L, CXXC4, CABIN1, ZAP70, FXR1, ELF1, TRMT44, TOE1, TMEM192, DGKG, SLC25A21, BEX1, PPP1R11, TLN1, CREB3,
AGR3, RFX2, LACTB2, FMC1, MEN1, GMEB1, LRRD1, CDADC1, LRRC45, COPZ1, SMG7, WRNIP1, TRAPPC14, IL4, HYOU1, SHE, SMAP2, MLYCD, TMEFF2, DBX1, MAGT1, RRAS2, AMD1, TMC5, SOS1,
TMEM183A, UBE2K, SETX, SNAP29, TSPAN31, EDEM3, YBX1, BAIAP2, CIMAP1D, FOXO3, ZHX1, SFXN3, RPL19, STK38, MRPL50, MEA1, BANF1, RNF10, PCBP4, PPRC1, WDR5, HSD17B10, ERCC1, CGREF1, TPST1,
IPO5, ATAD1, ZWINT, PIK3C2A, TMEM50A, CCDC28A, CERT1, DRAP1, CLSTN3, ARHGEF17, SFI1, GOLM2, AVL9, PTP4A3, PTH, CTBP1, NFYB, ADAMTS13, TEPSIN, ARID3B, ENPP5, WDR26, MTA1, RAB3GAP2, TRIR,
KIF18A, LLPH, CRTC3, SAYSD1, USP4, CMTR1, C2CD4C, MRPL4, SUCO, LIN37, PEX26, GSTP1, PSMB4, AMT, PSME3IP1, TFAM, PAICS, TSKU, DISP1, TNFRSF8, CD69, SLAIN1, NECTIN2, FER, SMAP1,
PYGO1, ARPC3, SIRT1, PHF13, ECT2, CDC42EP4, CKB, OSBP, EXOC4, CCNK, P4HA2, GJA5, ATIC, SLC25A42, RPL11, AMMECR1L, VPS26B, PXYLP1, ACAD10, ARHGEF11, SPRYD3, DAPK2, RPS14, PTDSS1, BNIP5,
SEMA6C, SHPK, TSGA13, TMEM138, SUPV3L1, TMEM175, TSPAN33, ZC3HAV1, GRB7, LRP8, C2CD5, SERPINA9, SUN1, AIMP1, TMEM256, TRMT2A, SLC16A13, FAM91A1, BOC, ADIPOQ, SLC1A5, NIBAN1, RHBDL1, TUBGCP2, NELL2,
SARAF, INHA, PTPRO, APBB3, CSNK1E, ST6GALNAC3, MBD2, ERCC8, CCAR2, GRAMD1A, EIF3L, SLC61A1, CHMP2A, ATP6V0D1, KPRP, RIMOC1, ESYT2, RPL28, COMMD10, SEMA3C, RBM12B, RSPO1, ARCN1, CD109, FBXW11,
ALDH6A1, DNAJC14, TECPR2, CNTNAP3, UBR3, STX17, LPAR2, PREP, CFP, SLC12A7, REEP2, PLCB3, MIEF2, OR10W1, FHIP2A, PGRMC2, SLC24A3, SH3D19, LTK, NEIL1, DBNDD2, SLC2A12, C1orf21, KLHDC8B, CCL3L3,
ATM, DMAC1, CYP11A1, YBX3, CDPF1, RCHY1, THEMIS, GABRA1, SERAC1, PRXL2A, DPY30, HECW2, GPR142, PPP4R4, SYVN1, DTX2, HBS1L, EXOC7, BANP, SAP30BP, CCDC61, CEND1, PLIN5, CYP4F22, ECI1,
ANKRD46, MARCHF4, SCAP, C1orf185, IRAK1, SYT9, MTCH1, SAMD4B, FCGR2B, OCLN, ETFDH, COQ7, SLC35A1, MYSM1, MCRIP1, RPL13, PANK1, TBC1D24, EIF4E2, EFHC1, CXCR4, MED27, VCF1, TGIF2, SYNGR2

Gene set: r10 part of spinal trigeminal nucleus, caudal part
